Hepatobiliary cell, Liver
Mus musculus, CellMarker 2.0

Papers: Single-nucleus RNA-seq2 reveals functional crosstalk between liver zonation and ploidy. Nature communications 2021 (PMID 34253736)
Tissue: Liver
Condition: normal

Marker genes (3):
- Cmss1 (cms small ribosomal subunit 1): experiment (PMID 34253736)
- Epcam (epithelial cell adhesion molecule): experiment (PMID 34253736)
- Sspn (sarcospan): experiment (PMID 34253736)
